Gene set: abnormality of the macula
Species: Homo sapiens
Database: Harmonizome dataset HPO Gene-Disease Associations
Description: An abnormality of the macula lutea is an oval-shaped highly pigmented yellow spot near the center of the retina. (Human Phenotype Ontology, HP_0001103)
Link: http://compbio.charite.de/hpoweb/showterm?id=HP:0001103
Set type: phenotype
Association: gene-phenotype associations by mapping disease genes to disease phenotypes
Measurement: association by data aggregation

Genes (93):
ABCA4, ABCC6, AIPL1, ALDH3A2, ASAH1, ATXN7, BEST1, CACNA1F, CCNQ, CDH3, CHD7, CLDN19, CLN3, CNGB3, COL18A1, CST3, CTSA, DHDDS, EDN3, EDNRB, ELOVL4, ELP4, EPG5, FBLN5, GDF3,
GDF6, GLB1, GPR143, HEXA, HEXB, HMX1, IMPG1, LYST, MFRP, MITF, MT-CO1, MT-CO2, MT-CO3, MT-ND1, MT-ND4, MT-ND5, MT-ND6, MT-TE, MT-TF, MT-TH, MT-TK, MT-TL1, MT-TQ, MT-TS1, MT-TS2,
MT-TW, MYO5A, NDP, NEU1, NF2, NMNAT1, NOD2, NR2E3, OCA2, OPN1LW, OPN1MW, PAX2, PAX6, PCYT1A, PDE6G, PITPNM3, PPT1, PRCD, PROM1, PRPF31, PRPH2, RAB28, RAX2, RD3, RIMS1,
RLBP1, RPGR, RPGRIP1, SEMA3E, SEMA4A, SH3BP2, SLC38A8, SLC45A2, SLC52A2, SLC52A3, SMPD1, SOX10, SPG11, TIMP3, TMCO1, TYR, VHL, ZFYVE26
